Disease: ALG3-congenital disorder of glycosylation
Species: Homo sapiens
Database: GenCC gene-disease validity submissions
Identifier: MONDO:0010998

Genes (1):
- ALG3 (ALG3 alpha-1,3- mannosyltransferase): moderate (autosomal recessive, Ambry Genetics); definitive (autosomal recessive, ClinGen) PMID:15108280 PMID:27172925; strong (autosomal recessive, Labcorp Genetics (formerly Invitae)) PMID:10581255 PMID:15108280; supportive (autosomal recessive, Orphanet) PMID:20301507; 2 more
